# neuromedin U receptor activity

Organism: Mus musculus
Source: Gene Ontology annotations
Aspect: molecular function
Evidence codes: IDA direct assay; IEA electronic annotation; ISO sequence orthology

Combining with neuromedin U to initiate a change in cell activity.

Genes annotated directly (2):
- Nmur2 (neuromedin U receptor 2): enables, IDA PMID:12217421; IDA PMID:36575163; IEA; ISO
- Nmur1 (neuromedin U receptor 1): enables, IDA PMID:12217421; IEA; ISO

Identifier: GO:0001607
Synonyms: NMUR activity
Parent terms: is a neuropeptide receptor activity
